Organism: Candida tropicalis MYA-3404
Source: Gene Ontology annotations
Aspect: biological process
Evidence codes: IEA electronic annotation

Genes annotated directly: acts upstream of or within, IEA (10):
APT1, PRS1, PRS5, URA5, MEU1, CTRG_05248, ADE4, CTRG_00218, PNP1, HPT1

Further genes annotated to more specific terms (3):
- URA3 (orotidine-5'-phosphate decarboxylase)
- CTRG_01277 (putative acireductone synthase)
- ADO1 (adenosine kinase)

GO term: nucleoside metabolic process
The chemical reactions and pathways involving a nucleoside, a nucleobase linked to either beta-D-ribofuranose (a ribonucleoside) or 2-deoxy-beta-D-ribofuranose, (a deoxyribonucleoside), e.g. adenosine, guanosine, inosine, cytidine, uridine and deoxyadenosine, deoxyguanosine, deoxycytidine and thymidine (= deoxythymidine).
Identifier: GO:0009116
Synonyms: nucleoside metabolism
Parent terms: is a nucleobase-containing small molecule metabolic process; is a carbohydrate derivative metabolic process
Child terms with annotated genes: pyrimidine nucleoside metabolic process (1); ribonucleoside metabolic process (3); nucleoside biosynthetic process (2); purine nucleoside metabolic process (2)
